Organism: Homo sapiens
Source: miEAA, miRPathDB GO Biological process mature

microRNAs (18):
- hsa-miR-125a-5p
- hsa-miR-128-3p
- hsa-miR-130a-3p
- hsa-miR-143-3p
- hsa-miR-148a-3p
- hsa-miR-184
- hsa-miR-185-5p
- hsa-miR-223-3p
- hsa-miR-29b-3p
- hsa-miR-34a-5p
- hsa-miR-376c-3p
- hsa-miR-4467
- hsa-miR-451a
- hsa-miR-4747-3p
- hsa-miR-572
- hsa-miR-663a
- hsa-miR-708-5p
- hsa-miR-92a-1-5p

microRNA set: response to gamma radiation
